Organism: Gallus gallus
Source: Gene Ontology annotations
Aspect: biological process
Evidence codes: IBA biological aspect of ancestor; IEA electronic annotation; ISS sequence or structural similarity

Genes annotated directly (7):
- TXNRD3 (thioredoxin reductase 3): involved in, IEA; IBA
- PRDX1 (peroxiredoxin 1): involved in, IBA
- GSR (glutathione-disulfide reductase): involved in, IEA; IBA
- NFE2L1 (nuclear factor, erythroid 2 like 1): involved in, ISS PMID:10601325; ISS PMID:11342101
- TXNRD2 (thioredoxin reductase 2): involved in, IEA; IBA
- SELENOT (selenoprotein T): involved in, ISS; IBA; IEA
- TXN (thioredoxin): involved in, IBA

Genes annotated directly: involved in, IEA (34):
GPX1 PDILT TMX4 PRDX4 NXNL1 GLRX3 TMX2 P4HB CHD6 TXNDC11 NME8 GPX7 QSOX1 PDIA5 PDIA2 TXNDC15 NQO1 NXNL2 TMX3 ERO1A ERP44 NFE2L2 TXNDC12 TXNDC5 NHLRC2
DNAJC10 NXN GCLC TXNRD1 SEPHS1 DNAJC16 PDIA4 QSOX2 PDIA6

Genes annotated directly: involved in, IBA; IEA (4):
- PRDX6 (peroxiredoxin 6)
- PRDX3 (peroxiredoxin 3)
- TXN2 (thioredoxin 2)
- KRIT1 (KRIT1, ankyrin repeat containing)

GO term: cell redox homeostasis
Any process that maintains the redox environment of a cell or compartment within a cell.
Identifier: GO:0045454
Parent terms: is a cellular homeostasis
